Gene set: 1-phosphatidylinositol binding
Species: Homo sapiens
Database: Harmonizome dataset GO Molecular Function Annotations
Description: Interacting selectively and non-covalently with phosphatidylinositol, any glycophospholipid with its sn-glycerol 3-phosphate residue is esterified to the 1-hydroxyl group of 1D-myo-inositol. (Gene Ontology, GO_0005545)
Link: http://amigo.geneontology.org/amigo/term/GO:0005545
Set type: molecular function
Association: gene-molecular function associations from curated gene annotations
Measurement: association by literature curation

Genes (20):
- SCIN (scinderin)
- SNX9 (sorting nexin 9)
- EPB41 (erythrocyte membrane protein band 4.1)
- SNX10 (sorting nexin 10)
- ZFYVE9 (zinc finger FYVE-type containing 9)
- WDFY1 (WD repeat and FYVE domain containing 1)
- SYT1 (synaptotagmin 1)
- ZFYVE16 (zinc finger FYVE-type containing 16)
- EEA1 (early endosome antigen 1)
- PLEKHA5 (pleckstrin homology domain containing A5)
- PICALM (phosphatidylinositol binding clathrin assembly protein)
- FRMPD2 (FERM and PDZ domain containing 2)
- SESTD1 (SEC14 and spectrin domain containing 1)
- WDFY3 (WD repeat and FYVE domain containing 3)
- SNAP91 (synaptosome associated protein 91)
- MCF2L (MCF.2 cell line derived transforming sequence like)
- PLEKHA3 (pleckstrin homology domain containing A3)
- SCARB1 (scavenger receptor class B member 1)
- ZFYVE1 (zinc finger FYVE-type containing 1)
- PLEKHA4 (pleckstrin homology domain containing A4)
